TUP1
Saccharomyces cerevisiae, YeastEnrichr library PPI Hubs BioGRID 2018

Set type: interaction partners of the named gene

Genes (86):
ABP1, BIL1, CDC48, CDC73, CET1, CIN5, CLU1, COQ9, CTF19, CTR9, CYC8, DOA1, DYN1, ECM10, ERP3, ESP1, GAL11, GCD2, GTA1, GYP5, HDA1, HHF1, HHT1, HMLALPHA2, HOB2,
HOG1, HOS1, IQG1, KEL2, KIN3, KOG1, LAA1, MATALPHA2, MED2, MMR1, MMS22, MYO1, NCA2, NHP6B, NNF2, NOT3, NRG1, NUF2, NUT2, PGD1, PHD1, PMP1, PRS1, PTC7, PUF3,
RFX1, RGR1, RPC82, RPD3, SAM50, SBP1, SET4, SIN3, SIN4, SIZ1, SKN7, SKO1, SMT3, SNF7, SOR2, SPA2, SPC72, SPH1, SRB5, SRB7, SSB2, SSN3, SSN8, SSY5, STP22,
TOM1, TUP1, UBC, UBI4, YAF9, YAP6, YAP7, YET3, YKE2, YKT6, YTA6
